Organism: Drosophila melanogaster
Source: Alliance of Genome Resources disease annotations
Evidence codes: IEA electronic annotation

Associated genes (4):
- Tehao (tehao): marker via orthology, IEA based on Tlr2 (Rno), Tlr4 (Rno)
- Tl (Toll): marker via orthology, IEA based on Tlr2 (Rno), Tlr4 (Rno)
- Toll-9 (Toll-9): marker via orthology, IEA based on Tlr2 (Rno)
- Tollo (tollo): marker via orthology, IEA based on Tlr4 (Rno)

Disease: uric acid nephrolithiasis
A nephrolithiasis that is characterized by stones composed predominantly uric acid.
Identifier: DOID:580
Synonyms: acute urate nephropathy; urate nephropathy; uric acid nephropathy; uric acid urolithiasis
Parent terms: is a nephrolithiasis
